metabolic acidosis
Rattus norvegicus, Alliance of Genome Resources disease annotations

An acquired metabolic disease that characterized by excessive production of acid.

Identifier: DOID:0050758
Synonyms: metabolic acidoses
Parent terms: is a acquired metabolic disease; is a Acidoses
Child terms with annotated genes: diabetic ketoacidosis (3); lactic acidosis (21)
Evidence codes: IDA direct assay; IEP expression pattern; IMP mutant phenotype

Associated genes (8):
- Dab2 (DAB adaptor protein 2): marker, IEP PMID:22357915
- Edn1 (endothelin 1): implicated, IDA PMID:17255858
- Kcnj16 (potassium inwardly-rectifying channel, subfamily J, member 16): implicated, IMP (Kcnj16<em1Mcwi>) PMID:30605394; IMP PMID:30605394
- Myh9 (myosin, heavy chain 9): marker, IEP PMID:22357915
- Rhcg (Rh family, C glycoprotein): marker, IEP PMID:16144966
- Runx2 (RUNX family transcription factor 2): marker, IEP PMID:29420074
- Slc38a3 (solute carrier family 38, member 3): marker, IEP PMID:16954343
- Slc4a1 (solute carrier family 4 member 1 (Diego blood group)): marker, IEP PMID:19439519

Further genes annotated to more specific terms (24):
Aqp2, Bcs1l, Dlat, Dlat-ps1, Dld, Iscu, Lyrm7, Mpc1, Mpc1l, Mpc1l-ps3, Mrps16, mt-Nd6, Pax4, Pnpla8, Pygl, Serpina7, Slc25a31, Slc25a4, Slc25a5, Slc25a5-ps11, Slc25a5-ps9, Suclg1, Trmt5, Tsfm
